Organism: Homo sapiens
Source: DSigDB
Evidence: PubChem bioassay activity

Targets (3):
- HCRTR1 (hypocretin receptor 1)
- RAD54L (RAD54 like)
- RAD52 (RAD52 DNA repair protein): AC50_uM 15.21 uM

Compound: Jatrorrhizine
